Kinase: CLK1 (CDC like kinase 1)
Species: Homo sapiens
Database: KEA3, NetworKIN library
Content: substrates predicted by NetworKIN

Predicted substrates (109):
ALYREF, SF3B2, SNRNP200, EVPL, RNPS1, CHD1, CPSF1, SRSF6, PNN, RSRC2, TRPV6, NKTR, PTPN1, CDKN1B, SRRM2, CELF1, PIK3R1, HNRNPA0, DHX38, LUC7L3, HNRNPC, NR1D1, SF3B1, CPSF7, CLK4,
SNRNP70, SRSF4, CTNND1, ADD3, SRSF9, U2AF2, SRSF1, HNRNPM, SEC24B, SRSF7, MBP, CCNL1, PRPF3, DDB2, ATR, PCBP1, PRPF8, ATM, EFTUD2, NUP210, PNISR, SON, SRC, SRRM1, SEPTIN7,
RBM5, CDK12, RBM39, SREK1, PRPF31, MORC3, CCAR1, USP14, HNRNPD, U2AF1, IRS1, NFATC2, BIN1, DDX23, ERBB2, BCLAF1, CAPN1, PIN4, NOLC1, SRSF11, SRSF2, BCR, MTOR, IRS2, CLK3,
NCOR1, BTG2, USP39, GTF2F1, SRSF3, NCBP1, SRPK1, HNRNPUL1, POLR2A, NME3, RBM8A, EGFR, CTNNB1, SAFB, CDC40, BCOR, SLTM, CLOCK, ITGB7, SRSF5, PRP4K, PPIG, SCAF11, METTL3, NUP107,
SART1, PCF11, ZNF638, AKT1, NUP93, CUX1, MEPCE, SNRNP27, CLASRP
